t66-lung_female_4w
Rattus norvegicus (genes given as human orthologs), Harmonizome dataset MoTrPAC Rat Endurance Exercise Training

rat tissue sample identified by [tissue]_[sex]_[age in weeks] (Molecular Transducers of Physical Activity Consortium)

Set type: tissue sample
Association: gene-tissue sample association by differential expression of gene across tissue samples
Measurement: gene expression by RNA-seq

High expression (3):
- TPSAB1 (tryptase alpha/beta 1)
- ESM1 (endothelial cell specific molecule 1)
- CYP2E1 (cytochrome P450 family 2 subfamily E member 1)

Low expression (21):
GATA1, FAM131A, MKI67, SMARCB1, BCAT1, TOP2A, PLD4, DAPP1, IL2RG, TGFBI, CTSZ, COTL1, PODNL1, LSP1, MS4A4A, DEFA6, UHRF1, CSF2RB, LRRC25, POU2F2, SELE
